Organism: Homo sapiens
Source: Rat Genome Database disease ontology annotations
Evidence codes: IAGP association of genotype and phenotype

Genes annotated directly (1):
- NKAP (NFKB activating protein): IAGP from ClinVar; IAGP from OMIM; IAGP from ClinVar PMID:25741868; 2 more

Disease: INTELLECTUAL DEVELOPMENTAL DISORDER, X-LINKED, SYNDROMIC, HACKMANN-DI DONATO TYPE
An X-linked recessive phenotype characterized by global developmental delay with hypotonia, delayed speech, and mildly delayed walking associated with somatic marfanoid features, including tall stature, long fingers, and mildly dysmorphic facies.
Identifier: DOID:9007858
Synonyms: Hackmann-Di Donato-type X-linked syndromic intellectual developmental disorder; MENTAL RETARDATION, X-LINKED, WITH MARFANOID HABITUS, 2; MRXSHD
Parent terms: is a syndromic X-linked intellectual disability; is a Marfan syndrome
